phosphorylase kinase regulator activity
Mus musculus, miEAA, miRPathDB GO Molecular function mature

microRNAs (3):
- mmu-miR-883a-3p
- mmu-miR-883b-3p
- mmu-miR-1954
